# PMC10816220__F1

Organism: Homo sapiens
Source: Harmonizome dataset PFOCR Pathway Figure Associations 2024
Set type: pathway
Association: protein-pathway associations extracted from figures in published literature
Measurement: association by literature curation

Transforming growth factor B (TGFB) and bone morphogenetic proteins (BMP) signaling pathway (Pathway Figure Optical Character Recognition, )

Genes (10):
- MTOR (mechanistic target of rapamycin kinase)
- RHOA (ras homolog family member A)
- SMAD1 (SMAD family member 1)
- SMAD2 (SMAD family member 2)
- SMAD3 (SMAD family member 3)
- SMAD4 (SMAD family member 4)
- SMAD5 (SMAD family member 5)
- SMAD6 (SMAD family member 6)
- SMAD7 (SMAD family member 7)
- SMURF2 (SMAD specific E3 ubiquitin protein ligase 2)

Study: PMC10816220
Link: https://pfocr.wikipathways.org/figures/PMC10816220__F1.html
